# regulation of exocytosis

Organism: Macaca mulatta
Source: Gene Ontology annotations
Aspect: biological process
Evidence codes: IBA biological aspect of ancestor; IEA electronic annotation

Any process that modulates the frequency, rate or extent of exocytosis.

Genes annotated directly (3):
- LGI3 (leucine rich repeat LGI family member 3): involved in, IBA; IEA
- RALA (RAS like proto-oncogene A): involved in, IBA; IEA
- SEPTIN5 (septin 5): involved in, IBA; IEA

Genes annotated directly: involved in, IBA (6):
EBAG9, RAB33B, SEPTIN4, RAB26, TBC1D10B, RAB37

Genes annotated directly: involved in, IEA (5):
- RAB3D (RAB3D, member RAS oncogene family)
- CPLX2 (complexin 2)
- TPCN2 (two pore segment channel 2)
- CPLX1 (complexin 1)
- RAB21 (RAB21, member RAS oncogene family)

Further genes annotated to more specific terms (109):
AP1G1, FERRY3, SNF8, ITGAM, SV2B, LRRK2, SNAPIN, SDC4, MICAL1, NCKAP1L, PDCD6IP, FGR, SDCBP, PLA2G3, RAB27B, FBXL20, ATP9A, SYN1, UNC13D, RIMS1, HGS, RAP1A, SYK, SNX4, SV2C,
TSG101, SYT3, ANXA1, RAB15, SYT15, SYT17, KLRC2, CADPS2, SLC4A8, RUFY4, SYT4, RIMS2, DOC2G, FBXO45, SPHK2, WNT7A, DOC2A, VPS18, VPS4B, SYT8, CACNB4, SYT2, HYAL3, CACNA1G, ATP13A2,
SYT13, RIMS3, SYT1, RAB2B, CLASP1, CACNA1I, CADPS, CHMP2A, IL1RAPL1, SYT10, PRKCB, ADGRE2, RAP1B, SNTB2, RPH3AL, PRKN, F2RL1, CD84, DTNBP1, SYT5, ITGB2, CLASP2, STXBP1, CD177, PRKCG,
CCR2, VPS4A, STXBP5L, PREPL, VAMP7, RAB7A, GPR151, DVL1, SYT9, SNCA, CBARP, SYT11, MAMU-F, FGB, RAB3A, SYT7, FGG, SYT6, STAM, CD300A, RAB9A, STXBP3, DOC2B, TSPAN6, RPH3A,
CACNA1H, SYT12, VAMP8, RAC2, FES, CSPG5, SPI1, EXPH5, NLGN1

Identifier: GO:0017157
Parent terms: is a regulation of vesicle-mediated transport; is a regulation of secretion by cell
Regulates: regulates exocytosis
Child terms with annotated genes: negative regulation of exocytosis (18); positive regulation of exocytosis (54); regulation of exocytic insertion of neurotransmitter receptor to postsynaptic membrane (1); regulation of regulated secretory pathway (80); regulation of constitutive secretory pathway (1); regulation of exosomal secretion (15)
